Disease: combined pituitary hormone deficiency 6
Species: Danio rerio
Database: Alliance of Genome Resources disease annotations
Description: A combined pituitary hormone deficiency that has material basis in heterozygous mutation in the OTX2 gene on chromosome 14q21.
Identifier: DOID:0061022
Synonyms: COMBINED PITUITARY HORMONE DEFICIENCY, DOMINANT; CPHD6
Parent terms: is a autosomal dominant disease; is a combined pituitary hormone deficiency
Evidence codes: IEA electronic annotation

Associated genes (1):
- otx2b (orthodenticle homeobox 2b): implicated via orthology, IEA based on OTX2 (Hsa)
